# MEPHOBARBITAL

Organism: Homo sapiens
Source: Harmonizome dataset DGIdb Drug Targets 2026
Set type: drug
Association: protein-drug associations by data aggregation and curation
Measurement: association by data aggregation

A member of the class of barbiturates, the structure of which is that of barbituric acid substituted at N-1 by a methyl group and at C-5 by ethyl and phenyl groups. (Chemical Entities of Biological Interest Ontology, CHEBI_6758)

Genes (12):
GRIK2, GRIA2, CHRNA4, CHRNA7, GABRA1, GABRA4, GABRA6, GABRA3, GABRA5, GABRA2, CYP2C19, AR

Link: https://dgidb.org/results?searchType=drug&searchTerms=MEPHOBARBITAL
